Gene group: Phosphatidylinositol 3 kinases (PI-3K)
Species: Drosophila melanogaster
Database: FlyBase gene groups
Identifier: FBgg0001276
Parent terms: subgroup of Phosphatidylinositol kinases (PI-K)

Members (3):
- Pi3K59F (Phosphatidylinositol 3-kinase 59F)
- Pi3K68D (Phosphatidylinositol 3-kinase 68D)
- Pi3K92E (Phosphatidylinositol 3-kinase 92E)
